Transcription factor: ZNF789 (zinc finger protein 789)
Species: Homo sapiens
Database: ChEA3 tissue library, retina
Content: genes co-expressed with the factor in samples of this tissue

Co-expressed genes (300):
RNPC3, ZNF605, NKTR, ZNF713, CBR4, FUT9, NAIP, PLEKHA1, NAA16, BACH2, ZNF195, FAM117B, MED28, FLVCR1, E2F5, PDE7A, SENP7, ZNF117, TUT4, SECISBP2, RP11-159H10.1, RBM26, NHLRC3, OSGEP, ZKSCAN7,
NSUN6, PPIP5K2, MASP2, SREK1, MTHFD2L, STAG3, NR2C2, DMTF1, PBX1, RIPOR2, BMS1P1, MRPS31P5, VASH2, CCT6A3P, TRIM33, ZNF660, SRSF12, CROCCP3, PGAP1, ZNF662, ZNF140, SCYL3, ANGEL2, CCDC88A, TRIM71,
CEP97, ZBTB37, SFPQ, TUBE1, SULT1C4, DCAF16, KLHL7, S100PBP, SYT16, GPALPP1, CEP78, RPL32P3, TIA1, HECTD2, CPSF6, C8orf44, RUFY2, ADGRL2, PLGLB1, PNISR, ZNF891, TAFA2, ZNF767P, ZNF84, ERV3-1,
CEP41, POLR1HASP, RFX3, DPY19L2P1, HAUS3, SEC61A2, N4BP2L2, ABI2, NBPF12, RP11-1023L17.1, RRN3P1, SKIDA1, KANSL1L, SLC4A8, CREBZF, WDR27, FAM76B, PURG, PRPF3, UBN2, RBM5, TRIM24, C2CD5, CCDC14, HNRNPH1,
CREB1, DDHD1, DRAXIN, PAPOLG, POGZ, NSD3, RP11-295P9.13, SLCO5A1, TRMT13, NEK3, TTC14, WDR19, RIMKLB, UHRF2, MPPED2, CCDC39, ANAPC4, TMTC2, SRGAP3, UBXN7, CDH12P2, USP49, ZNF704, LRRTM2, CARF,
CCNT2, TTLL7, NWD2, CTC-493P15.2, EPC1, MARCHF6, TRDMT1, TRMT10B, PTPRD, KIAA0408, MSH5, KLHL23, RP11-33B1.1, MTF2, GLCCI1, ATF7IP, LRCH3, SORCS1, C2orf68, CNOT2, FAR2P2, RSRP1, CNTRL, ZFP62, GRIP1,
SHPRH, ST8SIA4, GRIN3A, RBM48, UBR5, PHIP, TRIM52, PTPRZ1, RP3-403A15.5, TFDP2, GTF2IRD2B, N4BP2, AGAP4, GRIK2, CXXC4, ZNF300, PTPRO, RNF144A, MED17, RGS17, DHX36, ANKRD10, PLPPR1, ING5, ACVR2B,
GREB1, C14orf39, YTHDC2, NAALAD2, SEMA6A, DNAJC24, ZNF454, THSD7A, ZNF655, CEP162, FUBP1, EFCAB7, OGA, TNKS, OTUD3, ZNF154, CASD1, MAPK8, ZNF250, ZBTB10, SH3YL1, HNRNPDL, CHD7, CEP135, KCNH8,
ADGRB3, TRAPPC11, MAPKAPK5, MSANTD2, MYB, SLC25A27, ART3, RTKN2, CLK1, TAS2R4, HNRNPU, NR2C1, RP11-213G2.5, CEP68, MDM4, TRIM13, RP11-496H1.1, LGR4, MARCKS, MYO16, IMMP1L, DPY19L2, U2SURP, SRRM4, ZNF273,
TARBP1, GTF2I, CLK4, FNBP1L, MTERF4, BCL11A, RCOR3, SRSF11, EZH2, KHDC4, ZSCAN23, PPIEL, CDC7, MATR3, CYP2C8, PGBD1, MLLT10, SNRPGP10, KALRN, SSBP2, GALNT8, ARMCX4, BHLHE22, SPAG17, ZNF589,
PCF11, PAX6, PHF20L1, MAGI1, GPM6A, FAM227A, ADGRA3, SESTD1, HP1BP3, USP15, KIDINS220, RP11-432F4.2, KMT2A, PTBP2, ANKRD20A2P, ZSWIM5, PLXNC1, ERMARD, TDG, ZNF852, SLITRK5, AGO1, ZNF248, STOX2, FARP1,
GTF2IRD2, TTC23L, SF3B1, PEX1, ZNF382, RP4-635E18.9, AKAP19, SMIM8, ANKRD36B, GTF2H2, PCDHB15, PRR3, RP11-308D16.2, CRACD, ATM, WASH5P, NDUFAF6, RBM12B, CAVIN4, TDRD6, SCN3A, JAKMIP2, LMBR1L, NCAM1, C9orf72
